# Interleukin receptor SHC signaling

Organism: Rattus norvegicus
Source: Reactome, Enrichment Map gene sets
Note: members projected from human orthologs

Genes (24):
Pik3cb, Gab2, Grb2, Jak3, Jak1, Inppl1, Ptpn6, Csf2, Pik3r3, Il3, Il2ra, Inpp5d, Shc1, Il3ra, Il2, Il2rb, Jak2, Pik3r2, Sos1, Pik3ca, Csf2rb, Pik3cd, Il5, Pik3r1

Identifier: 10185687
